protein-containing complex localization
Aspergillus nidulans FGSC A4, Gene Ontology annotations

A localization process that acts on a protein complex; the complex is transported to, or maintained in, a specific location.

Identifier: GO:0031503
Synonyms: establishment and maintenance of protein complex localization; protein complex localisation
Parent terms: is a macromolecule localization
Child terms with annotated genes: proteasome localization (1); gamma-tubulin complex localization (1); nuclear pore localization (1); centromere localization (2)
Aspect: biological process
Evidence codes: IEA electronic annotation

Genes annotated directly (3):
- ANIA_02213 (proteasome regulatory particle base subunit RPT2): involved in, IEA
- ANIA_03450 (serine/threonine protein kinase CDC7): involved in, IEA
- ANIA_05912 (Arf family GTPase ARL1): involved in, IEA

Further genes annotated to more specific terms (5):
- alpA (protein alpA)
- AN1361
- klpA
- sec13 (GTPase-activating protein SEC13)
- sts1
